serum response element binding
Danio rerio, Gene Ontology annotations

Binding to a serum response element (SRE), a short sequence with dyad symmetry found in the promoters of some of the cellular immediate-early genes, regulated by serum.

Identifier: GO:0010736
Parent terms: is a RNA polymerase II cis-regulatory region sequence-specific DNA binding
Aspect: molecular function
Evidence codes: IBA biological aspect of ancestor; IEA electronic annotation

Genes annotated directly (1):
- srfa (serum response factor a): enables, IBA; IEA
